Set: calmidazolium
Species: Homo sapiens
Database: Harmonizome dataset CTD Gene-Chemical Interactions
Description: An imidazolium ion that is imidazolium cation substituted by a bis(4-chlorophenyl)methyl group at position 1 and a 2-[(2,4-dichlorobenzyl)oxy]-2-(2,4-dichlorophenyl)ethyl group at position 3. It acts as an inhibitor of calmodulin, a calcium binding messenger protein. (Chemical Entities of Biological Interest Ontology, CHEBI_75400)
Link: http://ctdbase.org/detail.go?type=chem&acc=C031938
Set type: chemical
Association: gene-chemical associations by manual literature curation
Measurement: association by literature curation

Genes (9):
- F2 (coagulation factor II, thrombin)
- IL1B (interleukin 1 beta)
- MYL9 (myosin light chain 9)
- NGF (nerve growth factor)
- NOS3 (nitric oxide synthase 3)
- RB1 (RB transcriptional corepressor 1)
- RBL2 (RB transcriptional corepressor like 2)
- SLC5A6 (solute carrier family 5 member 6)
- VCAM1 (vascular cell adhesion molecule 1)
